GO term: ubiquitin-like protein ligase binding
Species: Xenopus laevis
Database: Gene Ontology annotations
Description: Binding to a ubiquitin-like protein ligase, such as ubiquitin-ligase.
Identifier: GO:0044389
Synonyms: E3 protein ligase binding; small conjugating protein ligase binding
Parent terms: is a enzyme binding
Child terms with annotated genes: ubiquitin protein ligase binding (21)
Aspect: molecular function
Evidence codes: IPI physical interaction; ISS sequence or structural similarity

Genes annotated directly (2):
- sox9.L (SRY-box 9 L homeolog): enables, ISS
- sox9.S (SRY-box 9 S homeolog): enables, IPI with UniProtKB:P63282 PMID:16256735

Further genes annotated to more specific terms (21):
cacul1.L, cacul1.S, cacybp.L, cacybp.S, cul1.L, cul1.S, cul2.L, cul2.S, cul3.L, cul3.S, cul4a.L, cul4a.S, cul4b.S, cul5.L, cul5.S, cul9.L, erlin2.L, erlin2.S, fzd4.S, nlk.2.S, ube2w.S
